# Foxo3 (forkhead box O3) (part 1 of 3)

Organism: Mus musculus
Source: TFLink, small- and large-scale evidence

Targets (7501):
Fam219b, Actr10, Snw1, Casp7, Eaf2, Txnrd2, Ranbp2, Mboat2, Atrip, Zbtb10, Tcirg1, Slc24a3, Lrrc42, Banp, Gdf9, Nfkbiz, Pgam5, Mrpl16, Bahd1, Zfp593, Crim1, Elp2, Trmt9b, Rnf130, Sepsecs,
Tmem43, Cul2, Ankrd34b, Actr3, Eno1, Naa80, Banf1, Clpx, Gm21974, Fgf5, Katnip, 1700056E22Rik, Trmt44, Tiparp, Polg2, Pthlh, Dscam, Abcf2, Lrba, Sec24a, Ssbp2, Rpl7, Plppr2, Sf3a1, Hsf1,
Ung, Axin1, Arhgef37, Atp6v1h, Ccar2, Rprd1a, Vps37d, Phlpp1, Knstrn, Gmfg, Nbea, Bag4, Ncoa7, Alg1, Smpd3, Dnaaf5, Ywhaz, Btg3, U2af2, Cdk2ap1, Ak9, Rbm20, Zmynd19, Chsy3, Atp5pd,
Mdga2, Cog2, Npffr1, Trim36, Snph, Khsrp, Tmcc3, Fcmr, Uros, Rspry1, Znhit6, Dcun1d3, Cacfd1, Golm1, Wdr47, Zbtb45, Cope, Cd24a, Wwp1, Srfbp1, Fbxl16, Lbhd1, Nfia, Repin1, Kcnk12,
Ptpn12, Fam107b, Tfip11, Lats2, Pdk1, Atosb, Mtf2, Hspa2, Gtf2a1, Kdm5b, Irf2bpl, Rpl35a, Pacs2, Trp53inp1, Psme3, Actr5, Cmss1, Hnrnph1, Galnt6, Usp15, Ppp3r1, Snx19, Poglut3, Tgs1, Swt1,
Dennd2a, Cisd1, Pak6, Mapkap1, 4933406P04Rik, Bmp2k, Hmg20a, Ippk, Fzd6, Naa40, Golt1b, Slc26a2, Pls1, Lyrm4, Prdm4, Gfod2, Ppp1r3d, Etv6, Dhcr24, Psd3, Hebp1, Twf2, Pan3, Ramp1, Mcoln2,
Tmem63b, B3glct, Zfp747, Mxd1, Psmd13, Tcf12, Rasa2, Whrn, B4galt5, Pcid2, Fhip1b, Pdcd2, Zhx3, Srsf3, Glrb, Cdk2, Ciapin1, Tiprl, Gtf2b, Rad9b, Cog4, Phlda3, Insc, Nubp1, Ccdc85b,
Birc5, Ascc1, Thrap3, Reep3, Smurf2, Kdelr1, Ptprs, P2rx7, Nek7, Endod1, Ripk4, Rheb, Purb, Mettl5, C1qbp, Zfp882, Zkscan5, BC106179, Nme7, Barhl2, Rhob, Nup205, Prpf40b, Faf1, Ndufb3,
Bcl2l1, Tox4, Surf2, Rabl3, Hmgcs1, Dnajc2, Arl4c, Zmym1, Tbc1d8, Zfpl1, Abca4, Ybx2, Ppp1r26, Yipf3, Copg1, Dvl3, Trim47, Ism1, Slc30a9, Ece1, Mafg, Tgfb2, Txnl4a, Pebp1, Nck1,
Smarca4, Aldh2, Nod1, Nphp3, Cilk1, Eapp, Alox5ap, Tex9, Smg9, Zeb2, Ift57, Arfip1, Hipk3, Npsr1, Synj2, Aldh1l2, Knop1, Cstf1, Gale, Hif3a, Strbp, Galnt9, Acp1, Ttll4, Mrpl1,
Nanp, Kcnip4, F3, Rapgef6, Cdr2, Med20, Arhgef19, Vopp1, Nle1, Inpp5e, Rassf7, C2cd5, Plppr4, Eda, Gm20708, Cpne3, Kiaa1522, Smim1, Zc3h12a, Cggbp1, Actr3b, Slc7a6os, Gatd3a, Adsl, Gmps,
Tnfrsf14, Cryz, Tsga10, Morf4l1, Gm20422, Idua, L2hgdh, Ubxn6, Tnrc18, Wscd1, Tex30, Tmem140, Cep126, Kctd13, Prkdc, Arpc5, Rfwd3, Dbp, Rps6ka1, Pigx, Fanci, Frs2, Atp13a4, Mia2, Cbln1,
Ro60, Rnf115, Mtmr14, Calr, Timeless, Supt16, Drosha, Sh3bp4, Il3ra, Trmt112, Gab2, Kcns3, Rfx4, Irf8, Acyp1, Gls, Kif22, Gpbp1l1, Pmp22, Rsad1, Zfp628, Tmem94, Smim30, Pak1ip1, Brwd1,
Fgfr1, Ndufs8, Ccdc38, Kcna6, Pfas, Polr3k, Dixdc1, Lima1, Sp4, Spryd7, Galnt1, Sec31a, Shc1, D630045J12Rik, Gtpbp4, Arfrp1, Zfp444, Lrrc1, Rps7, Hmgb2, Riok2, Cyb5d2, Metap2, Bend7, Cox16,
Sco2, Smdt1, Top3a, Serac1, Nbdy, Trnp1, Mrpl17, Mtmr2, Asb6, Zfp24, Coa8, Isg20, Tmem108, Telo2, Rpl10a, Tdrd6, Litaf, Rbm15, Ndfip2, Rbpms, Elf2, Psmd14, Fam135a, Intu, Phactr2,
Rflna, Stxbp2, Dnlz, Dctn1, Lsm14b, Trim44, Kdm8, Ttll12, Ctsa, Snx2, Adra1b, 3300002I08Rik, Fdxacb1, Glrx5, Mavs, Zfr2, Ccnd1, Prelid1, Itsn2, H2az1, Sufu, Tm9sf3, Actn1, Gpatch8, Isg20l2,
Asap1, Armc10, Usp21, Trpc1, Eif4b, Pitpna, Morn1, Mrrf, Slf1, Dll1, Gm10941, Parn, Selenop, Zfp592, Ptprk, Abcc1, Fntb, Sppl2a, Tec, Taf4, Mib1, Ppp1r10, Wipi2, Csgalnact2, Ighv1-67,
Itgav, Fkbpl, Mob1a, Carhsp1, Maml3, Casq2, Klhdc1, Dedd, Lyar, Casp3, Abtb1, Naa38, Fbxl4, Zfp563, Rom1, Rock1, Syt9, Relch, Mthfs, Prpsap2, A930033H14Rik, Pik3r2, Sgtb, Tstd2, Zc3h15,
Copa, Rnf6, Zbtb34, Ptcd2, Ppp1r12c, Gm9776, Wdr4, Ptcd1, Ubap1, Iffo2, Lgals8, Ppp5c, Olfm3, Cacng3, Rbms1, Rfxap, Nrip1, Cd82, Cbfa2t3, Ldhb, Dhx8, Adamts4, Tmem68, Ube2w, Dbil5,
Rnf121, Fam53b, Naa60, Rab11a, Parp4, Pusl1, G6pc3, Grpel1, Mroh1, Rflnb, Atp2a2, Cdc25a, Klf10, Glipr2, Cth, Slc12a4, Dlx6, Cd59b, Cwc27, Itm2b, Prc1, Ephb4, Stk16, Arf3, Hsf5,
Cdk13, Zfp746, Cep57, Mtcl1, Erbin, Rpl13a, Pax2, Wdr6, Arrdc4, Psph, Mrpl40, Radil, Mims2, Wdr70, Ttc13, Snrk, Med12, Prune1, Rab22a, Psmd5, Ncam2, Med22, Depdc1b, Ube2d2a, Rpl18,
Tex15, Sf3b1, Arsa, Gpr3, Mrpl20, Rps25, Stc2, Setd1a, Prpsap1, Pard3b, Tcea1, Cct5, Mea1, Foxo6, Neu2, Rsu1, Bag1, Aasdhppt, Carmil3, Tmem59, Snx4, Fancc, Kdm4b, Cert1, Magi3,
Jmjd6, Tet1, Zfp106, 4930519P11Rik, Ppil4, Tlk2, Sigmar1, Uhmk1, Sh3bp5, Smad1, Phf21a, Baz2b, Phf20, Zfp516, Ccbe1, Slco3a1, Cmpk1, Derl2, Cdin1, Pdxk, Ccnyl1, Socs3, Cnep1r1, Dcp1a, Vegfc,
Srrt, Fbxw11, Ccnl2, Angptl2, E2f1, Marcks, Zfp276, Dmrtb1, Btf3, Gss, Fbxl18, Etv1, Clasp1, Aebp2, Mapre1, Pkig, Rab2b, Rnpep, Gm20517, Pknox1, Poldip2, Tbr1, Pigp, Rpl12, Ggct,
Ypel3, Ano6, Qki, Htra3, Fbxw4, Mapkapk2, Man1a2, Taf6, Brca1, Gpatch2l, Gtpbp6, Creb3l2, Rcbtb2, Eif3b, Ado, Scaf11, Rcl1, Smn1, Ccdc88c, Cd164, Ubb, Tfcp2, Reep6, Usp37, Hhat,
Cox6a1, AA474408, Man2c1, Mmp14, Mgat2, Stx7, Nptn, Psmc4, Suds3, Cap2, Appbp2, Lnx2, BC024978, Khnyn, Cyrib, Yes1, Hcn3, Cap1, Grsf1, Gpc2, Zfp263, Adcy7, Pole, Atp1b3, Fbxo27,
Gm266, Ccdc137, Rabepk, Slc31a2, Cd44, Ifnar2, Unc13d, Prps1, Yae1d1, Pacsin2, Znfx1, Zfp507, Psme4, Cav2, Man1c1, Cdkn2d, Id3, Cenpa, Smg7, Als2, Prickle2, Rprd1b, Chrna3, Dgat2, A430033K04Rik,
P4htm, Megf8, Zswim1, Galk2, Paqr3, Alkbh5, Cmtr2, Lrrc59, Ubl7, Yipf4, Tfap4, Derl1, Ufm1, Tacc1, Josd1, Dusp12, Fbxo25, R3hdm4, Man1b1, Ext2, Nsmce3, Rgs3, Tti1, Ttpal, Igfbp7,
Zranb1, Cks1b, Phospho2, Ppm1e, Tbc1d17, Gm43720, Atp5pb, Mars2, Smim14, Saraf, Sh3gl2, Shb, Fra10ac1, Cyp46a1, Gak, Amot, Llgl2, Slc36a4, St6galnac4, Hdac9, Dnaaf1, Ppm1b, Tub, Cep104, Pigt,
Lin52, Mettl21a, Ahsa2, Egln1, Stx5a, Phip, Vars1, Acot1, Ash1l, Ark2c, Ift122, Tmem222, Ube4a, Rae1, Fbxo22, Ift46, Ddx24, Ttc39d, Fam149b, Natd1, Ndufb8, Rnf145, Lrrc57, Slc45a4, Mettl23,
Arhgap21, Kpnb1, Mcm8, Casp9, Mmut, Sh3pxd2b, Pole4, Fam117b, Rexo5, Phf7, Copb2, Slc29a4, Disp3, Fam228a, Drc3, Dlg4, Ctdsp1, Pdcd10, Snx13, Purg, Hyls1, Sdhaf4, Haspin, Zc3h6, Elac1,
Trpm4, Calcoco1, Eps8l1, Nfyb, Hectd2, Acad10, Cep63, Rps8, Gpr45, Extl2, Gnl3, Nedd1, Cep76, Arpc4, Dync2h1, Cpeb3, Impa2, Nckap5l, Ccng1, Smarcb1, Wdr73, Fastk, Kifc3, Psma7, Sprtn,
Akap11, Vma22, Atf6b, Ilrun, Dolk, Pwwp2b, Riok3, Etv5, Clcn3, Nmt1, Ythdc1, Ddx6, Riox1, Kirrel1, Pafah1b1, Ube2v2, Slc6a21, Slc4a3, Hipk2, Nelfa, Tusc1, Notum, Lrr1, Nip7, Lrrc8a,
Akt3, Osbp, Rit1, Rccd1, Plekhm3, Trhde, Tctn3, Trim45, Atxn7l2, Enpp4, Zcchc17, Chrna7, Timm8b, Pigh, Ipo8, Mta1, Cd63, Cers6, Usp3, Vps4a, Arhgap33, Phka1, Rbm7, Mtrf1l, Phf14,
Rasl10b, Fkbp1b, Rnf24, Fut7, Stt3b, Cfap210, Uckl1, H2bc4, Tmem147, Gars1, Gnai1, Muc20, Gstz1, Rgs10, Podxl, Atp6v1e1, Ddah2, Utp20, Stx2, Rbm8a, Ccdc40, Clptm1l, Uap1l1, Oip5, Rusf1,
Lca5l, Urb1, Pcgf6, Nmrk1, Afdn, Wdr62, Lss, Tm9sf1, Huwe1, Samd5, Fam114a1, Shoc2, Ccdc124, Gnaq, Bicdl1, Rab11fip2, Rfc1, Nusap1, Sart1, Sox9, Cfap57, Ppm1l, Usp20, Uqcrq, Mob1b,
Cnot10, Ap4s1, Chmp6, Ppa1, Pi4k2a, Bscl2, Slc20a1, Tmem143, Dnajc9, Klf11, Mrpl21, Erlin1, Flywch1, Tatdn2, Il15, Lrrc58, Lcor, Asic1, Rhbdl3, Sh2b3, Rnh1, B4galt2, Lmnb1, Cenpf, Eci2,
Klhl22, Tnks2, Arpc1b, Ccdc62, Hcn1, Zfp157, Dus1l, Atp5f1c, Ndc1, Rimklb, Rusc2, Nolc1, Trp53i11, Eif4h, Map4k5, Esco2, Nudt14, Phf5a, Ube2k, Gpr107, Phf11, Prss23, Pear1, Trappc3, Tubb2a,
Spats2, Tdrkh, Sox6, Ccno, Igf2r, Elac2, Nucb1, Sort1, Hyi, Timm50, Galk1, Adamts20, Ppif, Serinc5, Dip2c, Plag1, Aatf, Scn1b, Ssna1, Polr2l, Dcaf6, Nfx1, Spink10, Prkce, Spns1,
Zfp146, Txnip, Upf1, Atp2c1, Zbtb2, Slc35d2, Rexo4, Pkp1, Agpat1, Prr5l, Smarca5, Kif24, Abraxas2, Ninl, Phf21b, Marchf8, Lypd6, Rrs1, Zc3h7a, Lmbrd1, E2f7, Efnb2, Pcdh1, Trim9, Parp3,
Limk2, Atad2b, Zcchc10, Txndc16, Tmem175, Ptch1, Slc31a1, Ccnt1, Vac14, Ppil3, Dpysl3, Zdhhc18, Simc1, Gnl2, Lrmda, Plpp6, Ice2, Cnpy3, Hspg2, Ahcyl1, Chek2, Socs4, Megf10, Armc8, Dennd10,
Glg1, Arid3a, Eif4g1, Adamts10, Irx6, Nop53, P3h1, Lamtor2, Rxrg, Efhc1, Haus2, Tmem168, Hnrnpul1, Polr3e, Cdk11b, Rabgap1l, Med12l, Cdkn2aip, Rnf103, Lyrm9, Rsrp1, Rhoa, Gtpbp2, Ppdpf, Ccdc66,
Aplp2, Ptpn1, Ip6k2, Rnf216, Brcc3, Nf2, Atg2a, Zfp568, Coro7, Lrrc56, Fiz1, Gpr176, Rbbp7, Oxnad1, Csnk1a1, Cenpv, Pgk1, Ccng2, Gulp1, Impa1, Fam32a, Tor1b, Sh3bp1, Ankrd33b, Tsc22d2,
BC025920, Ift22, Leng8, Fads6, Uggt2, Ndufa9, Rnf152, Cfap36, B3galnt1, Gtf3c6, Khk, Vps54, Scamp5, Dtwd1, Abitram, Fbxo33, Adamts3, Fbxo42, Cdkl4, Tmcc1, Eme1, Fam98c, Zbtb44, Rbm25, Zkscan17,
Dvl1, Heg1, Specc1l, Lnpep, Atl2, 1810010H24Rik, Fzr1, Sh3d19, Otud6b, Atg9a, Khdc4, Fhl4, Focad, Mier2, Glul, Camkmt, Sertad2, Cant1, Ilf3, Gm44503, Ankrd10, Tpt1, Sirpa, Cad, Fus,
Aldh5a1, Mxd4, Asb15, Celf6, Cnksr3, Rgs12, Dnai1, Nin, Snx9, Lnpk, Hnrnpul2, Avl9, Tom1, Alg14, Npm1, Emc7, Tmem144, Tent4a, Snrpg, Mast2, Copg2, Zfp65, Ap3m1, Ptprj, Cwf19l2,
Aasdh, Gm5617, Slc25a11, Bambi, Azin1, Psmb3, Cdkn2a, Nbr1, Ptprn2, Fam53a, Hyou1, Zfp787, Hspbap1, Ap1m1, Pmpcb, Zfp202, Kitl, Adamts15, Mfn2, Nova1, Vrk2, Gm10715, Ttyh3, Zfp367, Dchs1,
Gm9903, Phlpp2, Scaf4, Adarb1, Cct8, Kcnb1, Atmin, Rtn2, Ddx54, Itga6, Pald1, Fbxl7, Cpsf3, Pcdhac1, Zfp608, Rbl1, Syngr4, Coro1b, Clcf1, Ca4, Dguok, Chmp3, Zcchc9, Bet1, Tmem50a,
Sp9, Hsf2, Mogs, Ly6h, Pink1, Noazfp, Srsf5, Psmd4, Rab5a, Fam162a, Ptk2, Ttc7b, Chd8, Sccpdh, Htr4, Foxd2, Lhfpl6, Adam22, Sap30, Zfp688, Mospd3, Slc6a1, Aig1, Nfasc, Grin1,
Mphosph6, Cmc1, Tnip2, Cacybp, Tbc1d5, Srpk1, Slc39a4, Ubqln4, Pate2, Msn, Rpgrip1l, Pbrm1, Magi2, Naa12, Thsd7b, Sema6a, Micos10, Sema5a, Rnf157, Fundc1, Nol3, Herc3, Wdr3, Trnau1ap, Dxo,
Hes1, Tmed5, Dnajc3, Scyl2, Pigc, Arid1b, Ssr1, Ssr3, Tigd2, Usf3, Cask, Tmem25, Akap9, Mrpl53, Wdtc1, Sptlc2, Pcsk7, Tango2, Plppr1, Pgap6, Galnt16, Rhof, Gm17535, Usp22, Xpo6,
Nbas, Etl4, Dip2b, Tmed4, Nme3, Rfc2, Zfp369, Cobll1, Sox5, Pin1, Septin11, Rora, Helb, Stard5, Arl16, Sorcs2, Numb, Mrps35, Zfp707, Ltbr, BC034090, Parm1, Rabgef1, Slc1a2, Kdm2b,
Tdp2, Reln, Odc1, Rxra, Myo1c, Ubl4a, Mcmbp, Gm20695, Col4a1, Gorasp1, Cdiptos, Sike1, Zfp661, Thyn1, Wdr59, Vps9d1, Fbxo30, Plekhf2, Dnajc7, Pltp, Slc35h1, Mpped2, Rab12, Pdrg1, Lyrm1,
Fem1c, Bola3, Gmfb, Fbxl22, Snta1, Dcun1d2, Glis3, Capza2, Hdgfl3, Rmi2, Gin1, Mphosph9, Dars2, Gnb1, Wbp11, Dr1, Ppp1r9b, Snupn, Ppp4r4, Ntmt1, Cand1, Cdk20, Tmem151a, Tmx1, Ubfd1,
Actr1b, Tdrd7, Lsm2, Pdxp, Ppp1r15b, Zfp46, Phrf1, Socs7, Mrpl19, Uchl5, Slc35a2, Ksr1, Pnpla2, Arhgap44, Iffo1, Twsg1, Fzd3, Rab13, Caprin1, Epm2aip1, Smim13, Kdsr, Arrdc2, Gm7008, Rilp,
Ppfibp1, Msantd2, Inpp1, Uqcc6, Cdc16, Rapgef3, Sar1a, Mroh8, Zc3h12c, Pbx3, Ap5z1, Foxj2, Gstm4, Gspt1, St3gal3, Manf, Mtmr9, Gxylt2, Cited2, Arhgap17, Sik2, Slc25a20, Als2cl, Rasl11b, Atxn2,
Cdpf1, Stum, Eeig1, Lrrc27, Tmem64, Med14, Ctr9, Tmem165, Ero1b, Capn5, Pex11a, Eogt, Dimt1, Mpv17, Kcnq2, Map3k3, Ggh, Pou6f1, Txlng, Flot2, Adipor2, Cxcl16, Ldah, Trmu, Taf5,
Zscan2, Tab2, Pcmtd1, Gm21981, Selenof, Hmbox1, Tyw5, Cct4, Mrps18a, Sltm, Ttll13, Rabl2, Ptpn2, Crispld2, Snrnp25, Hnrnpa0, Skil, Gopc, Alad, Clstn1, Mfn1, Zfp574, 9130230L23Rik, Rab3gap1, Rpn2,
Gzf1, Ppat, Commd3, Lacc1, Gm20532, Tmie, Abca5, 2310057M21Rik, Map2k5, Sp1, Mib2, Psmd9, Ddb2, Zfp37, Rbm48, Lyset, Ppme1, Dynlt4, Rpl30, Mrpl41, Ppp1r18, Relt, Anapc2, Otud4, Cox19,
Prr7, Plagl1, Bcl10, Rps27l, Tfg, Fbxl14, Gpr160, Zfp41, Xndc1, Gng12, Hbp1, Apip, Pdlim2, Mmd, Bysl, Slc68a2, Spred1, Afg3l1, Zyg11a, Hdgfl2, Gmeb1, Acad9, Rad54b, Atp6v1f, Map1lc3a,
Pgap2, Ap2b1, Peli1, Nop56, Sobp, Ank1, Mtfr1l, Slc22a23, Chd7, Nt5m, Rpl36a, Ocel1, Lcn2, Pdik1l, Tspan5, Glyr1, Cenpu, Dennd2c, Fastkd2, Adhfe1, Nme1, Ptges3, Ube2j2, Tmem243, Pld1,
Dnaja4, Mmp16, Tab1, Zbtb5, Ccdc167, Pla2g15, Ago1, L3hypdh, Rbm19, Ccdc73, Fam124a, Pdzd8, Cfap161, Supt7l, Hnrnpr, Gltp, Msmo1, Pals2, Dmac2, Ube2e2, Ccn1, Susd6, Dnajc24, Atad2, Itgb8,
Ptpn9, Dut, Abhd12, Aff2, Dpy19l1, Hacd2, Jam3, Rell1, Nt5c3, Retreg3, Mettl3, Hdgf, Fgf15, Edc3, Dhrs1, Lgals3, Rogdi, Cbx4, Megf9, Gna12, Orai3, Xxylt1, Zcrb1, Disp1, Vwa5a,
Qtgal, Clcn5, Mfsd12, Msrb3, Grhpr, Ugdh, Cep70, Rabgap1, Stk35, Gm28043, Supt5, Akap13, Rassf3, Wdr37, Tns2, Foxo4, Pawr, Eif3l, Mastl, Bend6, Cnr1, Lmna, Ddx21, Lasp1, Hdac4,
Dlgap4, Ngef, Lims1, Exosc2, Nebl, Rwdd1, Isca2, Ldha, Snx7, Get4, Pdpk1, Fitm2, Tmem120b, Vps13b, Pcyox1, Tex2, Nr2c1, Syvn1, Cpne1, Zfand1, Ranbp3, Akr1b1, Mctp1, Trappc2b, Wtap,
Rfng, Nup85, Exoc8, Egfr, Mak16, Trim2, Ncbp2, Dcaf11, Arid4b, Kansl1, Crat, Chmp4b, Fads2, Pgbd5, Irf1, Rspo3, Gm5468, Zdhhc17, Slk, Gne, Mthfr, Chrna4, Mob3c, Nop10, Pwp1,
Per3, Mtch2, P4hb, Atp6v1a, Niban3, Elp5, Lman2l, Snx17, Sdhaf2, Nabp1, Trib3, Mfhas1, Usp53, Atosa, Ccnl1, Lsm1, Snrpe, Smad5, Ubxn1, Tigd5, Pgap4, Mrpl57, Kif7, Grem1, Tapt1,
Dpy19l3, Nkain2, Cry1, Rtraf, Cdh11, Nckap5, Sgk3, Arhgap29, Rplp0, Crlf2, Cidea, Foxp4, Gm4491, Traf5, Ptgr2, Mrpl18, Xtbd1, Mccc2, Unkl, Polr3c, Eif4e, Cplane1, Lhfpl3, Eeig2, Ccndbp1,
Samm50, Erap1, Stoml2, Pgpep1, Ireb2, Pdxdc1, Crebl2, Vps18, Gm28557, Sik1, Ears2, Ptp4a1, Ppm1a, Erc2, H3c2, Smarcal1, Mrtfb, Zkscan2, Cacna1c, Wdsub1, Slc38a1, Tmem41b, Tmem126b, Zfp740, Uvrag,
Flot1, Fut4, Ankrd52, Nfatc3, Acvr1b, Pla2g2e, Prpf38b, Psmc3ip, Foxo1, Acss1, Sack1h, Isoc2a, Cyc1, Trappc6b, Fst, Npepl1, Srsf11, Rnf135, Chd5, Lrig3, Trp53bp1, Zfp597, Herpud2, Cdk14, Zfp790,
Gm9958, Kifc5b, Vrk1, Gxylt1, Ifngr2, Dhfr, Kcna3, Cacna2d3, Bmyc, Cspp1, Glis2, Pcyt2, Apaf1, Glmn, Btbd8, Agbl3, Kctd17, Ptn, Tia1, Tbl1xr1, Ccdc102a, Ran, Med25, Mynn, Meak7,
Tsfm, Tsen34, Atp8b2, Dgkq, Dnajb4, Dusp3, Zfp280c, Wdr24, Dnttip1, Med6, Anapc7, Cdr2l, Ston2, Mier1, Ttc3, Ccl4, Gtf2e1, Gmcl1, Exosc7, Sympk, Chic2, Zdhhc21, Bcan, Pnisr, Mki67,
Tex264, Zfp414, Acad11, Hnrnpa2b1, Oxr1, Tubb4b, Atp5f1d, Trim46, Cd48, Tbc1d14, Ube2ql1, Synrg, Trmt2a, Gm3667, Prkaa1, Anxa2, Adrb2, Exoc5, Ndel1, Gm6658, Tceanc2, Nelfb, Pom121, Rab34, Plcg1,
Prdm11, Stx12, Mettl25, Amer3, Gskip, Nr4a1, AY074887, Cry2, Elovl1, Bod1, Mylk3, Bckdhb, Pgrmc1, Ndufs2, Gsdme, Pcmt1, Sft2d2, Ppp2cb, Pgm2l1, Pank3, Fbxl20, Isl2, Ppp1r21, Tsn, Nras,
Kdm1a, Slc25a36, 1110004F10Rik, Prpf8, Cxxc1, Fbxo41, Cep57l1, Nfatc2, Prdx5, Yars2, Snap23, Trp53bp2, Rbm18, Arl2bp, Sbno2, Msi2, Klf4, Ccdc61, Mc5r, E130116L18Rik, Gpatch3, Cfap299, Rpl6, Atp5mc2, Trim23,
Ccnk, Rbm6, Scfd1, Rpl23a, Gtf2i, Kdm1b, Nek1, Pank2, Cenpw, Dnajc28, Lypla1, Appl2, Phb2, Iqsec2, Fdx1, Ppp1r1a, Gm20390, Mtap, Ppp1r9a, Gapvd1, Agbl5, Tubb5, Npepps, Smurf1, Timp3,
Dhrs7, Slc13a3, Bcl7b, Cryzl2, Tecrl, Pfn4, Mecom, Marchf2, Setd1b, Gm973, Pard3, Zpr1, Comt, Scn5a, Fdft1, Srsf1, Sergef, Cdkn3, Pmm2, Mboat1, Rap1gap, Hey2, Fign, Isoc1, Nsf,
Hmgxb3, Pxdn, Edc4, Agpat4, Meiosin, Derpc, Foxp2, Nudt8, Slc25a27, Eef2, Fam20c, Ndufs3, Zfp521, Chkb, Bicd1, Glb1, Tesmin, Slc17a8, Copz1, Dbndd2, Mink1, Bag2, Mtmr12, Spata6l, Pcm1,
Jmjd7, Spc24, Ankrd37, Zfp266, Neurl1a, Ptpa, Rps27a, Cgn, Smarcd2, Tst, Otud7a, Degs1, Mon2, Gosr2, Crcp, Tpd52, Alpl, Pgls, Dab1, Arl5a, Kin, Nomo1, Dagla, Kctd6, Tmem229b,
Meis1, Kpna3, Kif1c, Cib1, Cdc73, Lmf1, Ssx2ip, Romo1, Fgfr3, Klhl11, Zfp942, Psmd12, Acat2, Afg3l2, Syt14, Marf1, Yipf2, Stkld1, Atp1a3, Zfp768, Mex3d, Wdr53, Gm2a, Mms19, Atg16l2,
Zc3hc1, Rab14, Hspa4l, Gnb2, Sgpp2, Hspa4, Spns2, Nfkbil1, Spata33, Ascl4, Fam76a, Atpaf2, Cryzl1, Minar1, Slc24a4, Cenpk, Megf11, Ing1, Plagl2, Sh2b2, Anln, Polr3b, Safb, Rcc2, Acot13,
Hnrnpk, Pdcd5, Nrn1l, Pold3, Utp23, Gnas, Cacnb3, Smad3, Plekha2, Trp53inp2, Slbp, Sirt3, Rgs7, Etnk1, Golga5, Camk2b, Ttc7, Smad4, Ehd4, Cox5b, Pip4k2b, Gng2, Nfu1, Maff, Ndufa13,
Hnrnpll, Slc35f6, Cfap206, Draxin, P3h2, Mob2, Acsl3, Thap2, Smagp, Vash1, Gpat3, Wdfy3, Emp1, Usf1, Mapk6, Tmem230, Abhd5, Ibtk, Arid3c, Tmem164, Golga1, Baz1b, Flii, Dclk2, Ppp1r14b,
Trdmt1, Wdr1, Tbc1d9, Pigl, Tmem179b, Qars1, Nxn, Mdfic, Slc49a4, Psma1, Ivns1abp, Myh10, Ripk1, Luc7l2, Gpn3, Rpl21, Adamts6, Tsnax, Phkg2, Zfp64, Npnt, Itfg2, Pecr, Slc35g2, Ubr4,
Larp7, Mrps7, Ccdc181, Nek11, Ccdc136, Eif1, Ncdn, Ptrhd1, Mlc1, Tax1bp3, Ndufaf3, Prr14l, Casp6, Myh14, Nsd2, Nudt2, Art3, Eps8, Anks6, Bbs10, Tmem203, Tap1, Stard7, Eif1ad, Polr2h,
Ncoa1, Ttll3, Vti1a, Ginm1, Polr1d, Chchd4, Hp1bp3, Zdhhc2, Taf6l, Usp10, Dipk2a, Stam, Kiss1r, Tox2, Mrps24, Rbx1, Nek4, Ctnna1, Slc48a1, Tzmp1, Prox1, Hsbp1, Armc6, Hddc3, Zfp113,
Abr, Il12rb2, Fubp3, Rpl18a, Fut8, Adamts18, Zfp672, Slc25a29, Troap, Shisa9, Acads, Prim2, Dnajc21, R3hcc1l, Ttll10, Nrf1, Wdr11, Zfp467, Mcm4, Rpusd4, Tmc7, Tgif2, Dop1b, Ppfia3, Rpia,
Gdpgp1, Slc9a2, Slc25a25, Adam9, Mrpl48, Zfp36l2, Prickle1, Max, Elp1, Nrp2, Cd55, Srp72, Whr1, Cstf2, Nopchap1, Lgr6, Selenoo, Tfb2m, Gpr101, Mbd6, Crk, Chpf2, Adnp2, Omg, Zfp68,
Gm29427, Tmem60, Oxct1, Phyhipl, Tmppe, Tmem169, Smim10l1, Atxn7l3b, Birc6, Gle1, Tmem44, Cybc1, Cr1l, Tsc1, Glb1l2, Nell2, Gata2, Jak1, Cep350, Nphs1, Rsbn1l, Fut9, Ubn2, Mark4, Cog8,
Zbtb4, Rhbdd1, Zfp961, Mesd, Zfp280d, Ripply2, Cln5, Snx8, Zfp383, Shprh, Pou3f3, Prpf39, Rnf215, Mtmr10, Fam227b, Oga, Tmtc3, Tspyl1, Mrm1, Ube3a, Lrrc75a, Rrp1b, Irs4, Gpr146, Spcs3,
Tmem234, Large2, Zcchc7, Upp2, Acadm, Setdb2, Galnt12, Eif2a, Ercc6l, Tspoap1, Arl15, Hspa5, B3galnt2, Nav1, Supt4a, Atp5mf, Dapk1, Siral2, Opa3, Dop1a, Ahi1, Nherf1, Gsx1, Cgas, 1810024B03Rik,
Gcc1, Mia3, Slc35e3, Unc45a, Isoc2b, Abi2, Son, Rps6, Hras, Ptger4, Rcn2, Cds2, Gon7, Rock2, E2f4, Cln6, Nt5c2, Emc1, Tmem248, Gna13, Cox15, Disp2, Mmachc, Reep2, Prcp,
Rnf44, Bcl2l11, Me2, Sgpp1, Gstcd, Efhd2, Nol8, Tma16, Fabp5, Ddx55, Rmdn1, Cox18, Daglb, Lingo2, Stard4, Afg1l, Trpv4, Tmed2, Ikbkb, Picalm, Edrf1, Adck1, Cntd1, Larp4, Dhrs13,
Gfpt1, Coa3, Ddx17, Syk, Flrt3, Tecpr1, Pcnt, Mapre2, Phtf1, Zbtb11, H3-3a, Thap1, Naa20, D430041D05Rik, Rnf25, Idh3b, Slirp, Arglu1, Aqp11, Zfp316, Zfand2b, Pcdh19, Msl2, Maip1, Ctdnep1,
Napepld, Dab2ip, Nsfl1c, Vamp2, Trp53rka, Kctd20, Rsph1, Rxylt1, Eif2d, Hpf1, Mef2a, Tmem223, Adgrv1, Cul4a, Trim59, Get1, Fgd6, Sumf1, Abca2, Tbc1d10b, Selenot, Ndfip1, Exd1, Pdlim5, Kbtbd2,
Celsr3, Rbks, Pdlim7, Ift20, Slc35a5, Vps51, Slc4a4, Kctd9, Fhdc1, Col4a2, Kazn, Kpna2, Mllt11, Ccnjl, Cops7b, Pdha1, Slc39a14, Gemin4, Znrf1, Dhx29, Slc30a7, Lrp12, Mterf3, Shank3, Hdac10,
Cep41, Plxdc1, Cltb, Stx6, Creld1, Luzp1, Scai, Zbtb25, Zranb2, Taf12, Ampd3, Bora, Sidt2, Fam171a2, Fam181b, Ciart, Arf4, Ahdc1, Ckap5, R3hdm2, Smc6, Atf5, Tjap1, Fank1, Zmynd15,
Mtrex, Cep55, Prdx1, Gabpb2, Yju2b, Vipr1, Csnk2a1, Tefm, Plcb4, Zfyve28, Ncapd2, Dnai4, Tbp, Cfap184, Tph2, Cblb, Aco1, Neurl4, Spop, Mbnl1, Gm10720, Ing3, Prr18, Gm5447, Carmil1,
Cc2d1b, Afg2a, Rab1a, Vamp4, Atp5mk, Cbll1, Slc35a4, Meiob, Psmd1, Dnajb2, Sema6c, Ints4, Cyth2, Slc11a1, Pfn1, Selenow, Tyw1, Grm3, Rcsd1, Hlcs, Galnt4, Klhl7, Fbxo5, Kansl1l, Zc3h3,
Sbk1, Lamtor3, Itprid2, Ttbk2, Skic2, Ubash3b, Ipo13, Prdm5, Zbtb6, Rragd, Paics, Rbbp6, Tenm4, Tbkbp1, Plgrkt, Clcc1, Efna2, Washc5, Trap1, Mtbp, Card10, Ptpn11, Edf1, Serbp1, Cct7,
Onecut1, Stk17b, Nprl2, Hsp90ab1, Cacnb2, Trim67, Epas1, Tmeff2, Trank1, Ppp3ca, Cipc, Ctps1, Mon1b, Cirbp, Cul5, Ptms, Cpsf1, Coasy, Setd5, Shf, Tgoln1, Rab3ip, Rhobtb1, Gpr6, Ccnd2
